GO term: positive regulation of intrinsic apoptotic signaling pathway in response to DNA damage by p53 class mediator
Species: Rattus norvegicus
Database: Gene Ontology annotations
Description: Any process that activates or increases the frequency, rate or extent of intrinsic apoptotic signaling pathway in response to DNA damage by p53 class mediator.
Identifier: GO:1902167
Synonyms: up regulation of intrinsic apoptotic signaling pathway in response to DNA damage by p53 class mediator; up-regulation of intrinsic apoptotic signaling pathway in response to DNA damage by p53 class mediator; upregulation of intrinsic apoptotic signaling pathway in response to DNA damage by p53 class mediator
Parent terms: is a regulation of intrinsic apoptotic signaling pathway in response to DNA damage by p53 class mediator; is a positive regulation of intrinsic apoptotic signaling pathway in response to DNA damage; is a positive regulation of intrinsic apoptotic signaling pathway by p53 class mediator
Regulates: positively regulates intrinsic apoptotic signaling pathway in response to DNA damage by p53 class mediator
Aspect: biological process
Evidence codes: ISO sequence orthology

Genes annotated directly (4):
- Knl1 (kinetochore scaffold 1): acts upstream of or within, ISO
- Rpl26 (ribosomal protein L26): involved in, ISO
- Steap3 (STEAP3 metalloreductase): acts upstream of or within, ISO
- Tp73 (tumor protein p73): acts upstream of or within, ISO
